Organism: Caenorhabditis elegans
Source: WormEnrichr library GO Biological Process AutoRIF Predicted zscore
Set type: genes predicted for the term from their co-expression with genes already linked to it

Genes (200):
exc-15 asp-2 cpr-5 gst-26 spig-11 skpo-3 pqn-22 azin-1 C05D12.3 osm-11 hpo-34 bcat-1 erm-1 clec-63 bgal-2 unc-27 tald-1 F35C8.5 dsc-4 ads-1 bas-1 asp-3 ogdh-1 men-1 tba-4
eif-3.I glna-1 Y43C5A.2 K09E2.3 Y41D4A.4 tkt-1 gpd-3 F46H5.7 pph-5 Y37E3.17 got-1.2 maph-1.1 anmt-2 pgp-3 dhcr-24 dhs-28 gcst-1 haf-4 enpp-1 nduf-9 F46H5.3 eppl-1 R09H10.5 adt-2 R31.2
ech-5 mct-3 far-8 kola-5 mccc-1 itx-1 aldo-1 pyc-1 pes-9 nep-17 snf-3 K02D10.1 T21C9.6 gsy-1 asp-1 klf-1 cts-1 B0303.11 Y54F10AM.8 ptr-21 dlst-1 col-42 nuo-5 M01F1.4 clh-1
kcc-1 idhg-2 act-5 Y92H12A.2 W10C8.5 R07E3.1 scav-1 Y7A5A.1 elo-1 nhx-8 hpd-1 C32F10.8 ZK1320.9 gdh-1 aqp-7 tre-3 C46G7.2 prdh-1 spl-1 C18B2.5 Y32F6A.4 zipt-2.1 F56F10.1 pgp-9 asb-2
aco-2 gpd-2 asp-5 alh-6 lec-1 gba-1 T08B1.1 apy-1 eelo-2 tyr-4 wars-1 col-94 catp-7 ctsa-3.1 fshr-1 C01B10.3 rps-3 F55H12.4 ptr-24 alh-1 ZK121.2 ifb-2 acer-1 nep-22 gldc-1
dlat-1 acs-5 gas-1 ncx-1 ampd-1 ptr-8 cpna-1 pcp-3 tpi-1 sec-23 rskn-2 copb-1 rhr-1 ipgm-1 C23H3.2 zmp-3 bckd-1B mop-25.1 tnt-2 gpi-1 lbp-6 aqp-8 csq-1 AC3.5 haf-9
ttr-18 K07E3.4 mlc-1 Y70G10A.3 daf-22 kat-1 strt-10 glt-1 cah-3 slc-25A42 pgm-2 alh-11 ivd-1 Y37D8A.2 asg-2 K02F3.2 pfk-1.1 adk-1 hmit-1.3 gyg-1 tyr-1 atp-1 ola-1 rack-1 clec-56
gta-1 haao-1 pdhb-1 zmp-4 hyl-2 aagr-1 ptr-13 oatr-1 Y69A2AR.18 lev-11 spin-1 cah-4 gpdh-3 T23E7.2 tric-1B.1 nkb-3 ges-1 atn-1 K11D9.3 cept-1 let-754 del-6 vha-6 pcp-1 ZK1321.4

Set: dicarboxylic acid transport (GO:0006835)
